# Fas signaling pathway

Organism: Canis lupus familiaris
Source: Gene Ontology annotations
Aspect: biological process
Evidence codes: IBA biological aspect of ancestor; IEA electronic annotation

The series of molecular signals initiated by the binding of a ligand to a Fas receptor on the surface of the cell, and ending with the regulation of a downstream cellular process, e.g. transcription. Fas is a death domain-containing member of the tumor necrosis factor receptor (TNFR) superfamily.

Genes annotated directly (2):
- CASP8AP2 (caspase 8 associated protein 2): involved in, IBA; IEA
- FAF1 (Fas associated factor 1): involved in, IEA

Identifier: GO:0036337
Synonyms: Apo-1 signaling pathway; CD95 signaling pathway; Fas receptor signaling pathway; FasR signaling pathway
Parent terms: is a cell surface receptor signaling pathway
